Gene set: mineral
Species: Homo sapiens
Database: Harmonizome dataset GeneRIF Biological Term Annotations
Set type: biological term
Association: gene-biological term associations from literature-supported statements describing functions of genes
Measurement: association by literature curation

Genes (165):
ACKR1, ACP5, ADGRV1, ADIPOQ, ADIPOR1, AHSG, ALOX12, ALOX15, ALPL, APC, APLN, APOB, APOE, AR, ARHGEF3, ATF6, ATP2B3, BGLAP, BICC1, BMP2, BMP4, CAST, CAT, CD9, CDX2,
CEBPA, CLEC2D, COL1A1, COL1A2, CRTAP, CTNNB1, CYP17A1, CYP19A1, CYP1B1, CYP21A2, DIO2, DKK1, DLK1, DMP1, ERAP1, ESR1, ESR2, ESRRA, ETS1, FDPS, FGF2, FGF23, FGFBP1, FLNB, FOXA1,
FRZB, FST, FTO, GALNT3, GC, GGCX, GH1, GHR, GHRL, GIPR, GPX1, GSR, GSTM1, GSTP1, GSTT1, HMGA2, IAPP, IBSP, ICAM1, IFITM5, IGF1, IGF2, IGFBP3, IL15, IL17F,
IL1A, IL1B, IL21R, IL36A, IL6, IL6R, INS, IRAK1, JAG1, KL, LCT, LEP, LEPQTL1, LEPR, LRP5, LRP6, MARK3, MATN3, MEF2C, MGP, MIF, MMP1, MMP9, MPP7, MTHFR,
MTRR, MTTP, NCOA1, NFKB1, NPY, NR1D1, OXT, P2RX7, P2RY2, PBX1, PIR, PLCL1, POMC, PON1, PON2, POSTN, PPARG, PRDM2, PTGS1, PTGS2, PTH, PTH1R, PTH2R, PTHLH, QPCT,
RBP4, RIOX2, RUNX2, SEMA7A, SFRP1, SFRP4, SHBG, SHOX, SIRT1, SMAD6, SOD1, SOD2, SOST, SOX6, SP1, SPP1, SPTBN1, TANK, TCIRG1, TGFB1, TGFB3, TGM2, THRA, TNF, TNFRSF11A,
TNFRSF11B, TNFRSF1B, TNFSF11, TRPS1, UCP2, UGT2B17, VDR, VEGFA, VKORC1, VLDLR, VPS13B, WNT10B, WNT16, XPA, ZBTB40
